Organism: Homo sapiens
Source: RegNetwork

Targets (2):
F10, NASP

Regulator: HIST1H1C (H1.2 linker histone, cluster member)
